Organism: Mus musculus
Source: Mouse Genome Informatics, Mammalian Phenotype annotations of single-gene genotypes

Genes whose perturbation gives this phenotype (1):
- Dmd (dystrophin, muscular dystrophy): Dmd<mdx>/Dmd<mdx> PMID:1865908

Phenotype: abnormal scalene muscle morphology
any structural anomaly of any of the three pairs of muscles in the lateral neck, namely the scalenus anterior, scalenus medius, and scalenus posterior; the scalenes are innervated by the cervical spinal nerves C4-C8, act as accessory muscles of respiration, and perform flexion at the neck
Identifier: MP:0030428
Parent terms: is a abnormal neck muscle morphology
